Organism: Rattus norvegicus
Source: TISSUES (Jensen lab), experiments channel; confidence from 1 to 5 (part 1 of 5)
Aspect: BrendaTissueOBO

Genes annotated directly (237):
- Ackr3: confidence 0, Array | confidence 2, BodyMap | confidence 1, MIT
- Acp2: confidence 0, Array | confidence 2, BodyMap | confidence 1, MIT
- Actc1: confidence 2, Array | confidence 0, BodyMap; MIT
- Actr2 (actin related protein 2): confidence 0, Array | confidence 3, BodyMap | confidence 2, MIT
- Adk: confidence 0, Array | confidence 2, BodyMap | confidence 1, MIT
- Adprh: confidence 0, Array | confidence 2, BodyMap | confidence 1, MIT
- Ahi1: confidence 1, BodyMap; MIT | confidence 0, BodyMap; MIT
- Ak6: confidence 0, BodyMap; MIT | confidence 1, BodyMap; MIT
- Alb: confidence 2, Array; BodyMap | confidence 0, MIT
- Aldh3a1: confidence 0, Array | confidence 1, MIT
- Anapc15: confidence 0, Array | confidence 2, BodyMap | confidence 1, MIT
- Ankrd12: confidence 0, BodyMap | confidence 1, BodyMap; MIT
- Araf: confidence 0, Array | confidence 2, BodyMap | confidence 1, MIT
- Arih2: confidence 0, Array | confidence 2, BodyMap | confidence 1, MIT
- Arnt: confidence 0, Array | confidence 2, BodyMap | confidence 1, MIT
- Arpc4: confidence 1, Array | confidence 3, BodyMap | confidence 2, MIT
- Atf2: confidence 0, Array | confidence 2, BodyMap | confidence 1, MIT
- Atic: confidence 0, Array | confidence 2, BodyMap | confidence 1, MIT
- Atp2b1: confidence 0, Array | confidence 2, BodyMap | confidence 1, MIT
- Atp5pf: confidence 3, Array | confidence 2, BodyMap | confidence 1, MIT
- Atxn3: confidence 0, Array | confidence 2, BodyMap | confidence 1, MIT
- AY172581.24: confidence 4, BodyMap | confidence 3, MIT
- AY172581.9: confidence 4, BodyMap | confidence 2, MIT
- Azi2: confidence 0, Array | confidence 2, BodyMap | confidence 1, MIT
- Bbip1: confidence 0, Array | confidence 2, BodyMap | confidence 1, MIT
- Bet1: confidence 0, Array | confidence 2, BodyMap | confidence 1, MIT
- Brms1l: confidence 0, MIT; BodyMap
- Bst1: confidence 0, Array | confidence 2, BodyMap | confidence 1, MIT
- C1qc: confidence 1, Array | confidence 3, BodyMap | confidence 2, MIT
- Cap1: confidence 1, Array | confidence 3, BodyMap | confidence 2, MIT
- Capn1: confidence 0, Array | confidence 2, BodyMap | confidence 1, MIT
- Ccnc: confidence 0, Array | confidence 2, BodyMap | confidence 1, MIT
- Cd79a: confidence 2, BodyMap; MIT | confidence 0, BodyMap; MIT
- Cd86: confidence 0, Array | confidence 2, BodyMap | confidence 1, MIT
- Cdk7: confidence 0, Array | confidence 2, BodyMap | confidence 1, MIT
- Cel (carboxyl ester lipase): confidence 0, Array; MIT | confidence 3, BodyMap
- Cela2a: confidence 1, Array | confidence 3, BodyMap
- Chchd1: confidence 0, Array | confidence 2, BodyMap | confidence 1, MIT
- Chd6: confidence 0, Array | confidence 2, BodyMap | confidence 1, MIT
- Clcn3: confidence 0, Array | confidence 2, BodyMap | confidence 1, MIT
- Clk3: confidence 0, Array | confidence 2, BodyMap | confidence 1, MIT
- Clps (colipase): confidence 1, Array | confidence 3, BodyMap
- Cltc: confidence 2, Array | confidence 3, BodyMap | confidence 1, MIT
- Cmc2: confidence 0, Array | confidence 2, BodyMap | confidence 1, MIT
- Cox6c: confidence 1, Array | confidence 3, BodyMap | confidence 2, MIT
- Cpa1: confidence 0, Array; MIT | confidence 3, BodyMap
- Cpa2: confidence 1, Array | confidence 3, BodyMap | confidence 0, MIT
- Cpsf2: confidence 0, Array | confidence 2, BodyMap | confidence 1, MIT
- Crp: confidence 2, Array | confidence 1, BodyMap
- Cs (citrate synthase): confidence 0, Array | confidence 2, BodyMap | confidence 1, MIT
- Csnk1g2: confidence 0, Array | confidence 2, BodyMap | confidence 1, MIT
- Ctrc: confidence 0, Array | confidence 3, BodyMap | confidence 1, MIT
- Ctsc: confidence 2, Array | confidence 3, BodyMap | confidence 1, MIT
- Cuzd1: confidence 0, Array | confidence 2, BodyMap
- Cycs-ps9: confidence 2, Array | confidence 0, MIT
- Dcaf11: confidence 0, Array | confidence 2, BodyMap | confidence 1, MIT
- Des: confidence 0, Array | confidence 2, BodyMap | confidence 1, MIT
- Dpysl2: confidence 0, Array | confidence 2, BodyMap | confidence 1, MIT
- Egfl7: confidence 0, Array | confidence 2, BodyMap | confidence 1, MIT
- Ehd4: confidence 0, Array | confidence 2, BodyMap | confidence 1, MIT
- Eif5: confidence 2, Array | confidence 3, BodyMap | confidence 1, MIT
- ENSRNOP00000040703: confidence 3, Array | confidence 0, MIT
- Epb41: confidence 1, Array | confidence 3, BodyMap | confidence 2, MIT
- Evi5: confidence 0, Array | confidence 2, BodyMap | confidence 1, MIT
- Exoc7: confidence 0, BodyMap; Array
- Exosc9: confidence 0, Array | confidence 2, BodyMap | confidence 1, MIT
- F1LVL9_RAT: confidence 1, Array | confidence 2, BodyMap
- F1LZH0_RAT: confidence 0, Array | confidence 1, BodyMap | confidence 2, MIT
- Fcgr2a: confidence 2, Array | confidence 0, BodyMap; MIT
- Fgr: confidence 0, Array | confidence 2, BodyMap | confidence 1, MIT
- Fth1: confidence 3, MIT
- Fxyd2: confidence 0, Array | confidence 2, BodyMap | confidence 1, MIT
- Gdi2: confidence 1, Array | confidence 3, BodyMap | confidence 2, MIT
- Gfra2: confidence 0, Array | confidence 2, BodyMap | confidence 1, MIT
- Gna12: confidence 0, Array | confidence 2, BodyMap | confidence 1, MIT
- Gnas: confidence 3, Array | confidence 0, BodyMap; MIT
- Gns: confidence 2, Array; BodyMap
- Gosr2: confidence 0, Array | confidence 2, BodyMap | confidence 1, MIT
- Gsr (glutathione-disulfide reductase): confidence 0, Array | confidence 2, BodyMap | confidence 1, MIT
- Hba-a2: confidence 3, Array | confidence 4, BodyMap
- Hba1: confidence 4, BodyMap
- Helz: confidence 0, Array | confidence 2, BodyMap | confidence 1, MIT
- Hiat1-ps1: confidence 2, Array | confidence 1, BodyMap
- Hif1a: confidence 0, Array | confidence 2, BodyMap | confidence 1, MIT
- Hipk3: confidence 0, Array | confidence 2, BodyMap | confidence 1, MIT
- Hira: confidence 0, MIT; BodyMap
- Hmgb1-2: confidence 2, Array | confidence 1, BodyMap
- Hpgds: confidence 2, Array | confidence 3, BodyMap | confidence 1, MIT
- Hprt1: confidence 2, Array; BodyMap
- Hspd1: confidence 3, Array | confidence 2, BodyMap | confidence 1, MIT
- Id2: confidence 3, Array | confidence 2, BodyMap | confidence 1, MIT
- Ifgga2l1: confidence 1, BodyMap; MIT | confidence 0, BodyMap
- Ifnar1: confidence 0, Array | confidence 2, BodyMap | confidence 1, MIT
- Igkvl15: confidence 1, BodyMap; MIT | confidence 0, BodyMap; MIT
- Il2rb: confidence 0, Array | confidence 2, BodyMap | confidence 1, MIT
- Il6st: confidence 0, Array | confidence 2, BodyMap | confidence 1, MIT
- Ints13 (integrator complex subunit 13): confidence 0, Array | confidence 2, BodyMap | confidence 1, MIT
- Irf1: confidence 3, Array | confidence 2, BodyMap | confidence 1, MIT
- Jak1: confidence 0, Array | confidence 3, BodyMap | confidence 2, MIT
- Kctd13: confidence 3, Array | confidence 1, BodyMap; MIT
- Kpnb1: confidence 0, Array | confidence 2, BodyMap | confidence 1, MIT
- Lepr: confidence 0, Array; MIT | confidence 2, BodyMap
- Lman1: confidence 0, Array | confidence 2, BodyMap | confidence 1, MIT
- Lmna: confidence 0, Array | confidence 2, BodyMap | confidence 1, MIT
- Lmnb1: confidence 0, Array | confidence 2, BodyMap | confidence 1, MIT
- LOC100365839: confidence 2, MIT
- LOC100910336: confidence 3, Array | confidence 0, MIT
- LOC100911361: confidence 2, Array | confidence 0, BodyMap; MIT
- LOC102555453 (60S ribosomal protein L12-like): confidence 3, Array | confidence 1, BodyMap; MIT
- Lpl: confidence 3, Array; BodyMap | confidence 1, MIT
- Lsm5: confidence 1, BodyMap; MIT | confidence 0, MIT | confidence 2, BodyMap
- M0R6H0_RAT: confidence 1, Array | confidence 2, BodyMap
- Madd: confidence 0, Array | confidence 2, BodyMap | confidence 1, MIT
- Man2a1 (mannosidase, alpha, class 2A, member 1): confidence 0, Array | confidence 2, BodyMap | confidence 1, MIT
- Marcks: confidence 2, Array | confidence 3, BodyMap | confidence 1, MIT
- Mgat5: confidence 1, BodyMap; MIT | confidence 0, BodyMap
- Mgll: confidence 0, Array | confidence 2, BodyMap | confidence 1, MIT
- Mical2: confidence 1, BodyMap; MIT | confidence 0, MIT
- Mpc1: confidence 3, Array | confidence 2, BodyMap | confidence 1, MIT
- Mpst: confidence 0, Array | confidence 2, BodyMap | confidence 1, MIT
- Msn: confidence 1, Array | confidence 3, BodyMap | confidence 2, MIT
- mt-Co1: confidence 3, Array; MIT | confidence 4, BodyMap
- mt-Nd1 (NADH dehydrogenase 1, mitochondrial): confidence 2, Array | confidence 3, BodyMap; MIT
- mt-Nd4: confidence 3, Array; BodyMap | confidence 0, MIT
- Mt2: confidence 2, Array | confidence 0, BodyMap | confidence 1, MIT
- Mtarc2: confidence 0, MIT | confidence 2, Array | confidence 1, BodyMap; MIT
- Mthfr: confidence 3, Array | confidence 1, BodyMap | confidence 0, MIT
- Mtpn: confidence 0, Array | confidence 2, BodyMap | confidence 1, MIT
- Mxd4: confidence 0, Array | confidence 2, BodyMap | confidence 1, MIT
- Ncbp2 (nuclear cap binding protein subunit 2): confidence 2, BodyMap; Array
- Ndufs1: confidence 0, Array | confidence 2, BodyMap | confidence 1, MIT
- Nhp2: confidence 1, BodyMap | confidence 0, BodyMap
- Nrbp1: confidence 0, Array | confidence 2, BodyMap | confidence 1, MIT
- Nup214: confidence 1, BodyMap; MIT | confidence 2, BodyMap
- Oaz2 (ornithine decarboxylase antizyme 2): confidence 3, Array | confidence 2, BodyMap | confidence 1, MIT
- Ogt (O-linked N-acetylglucosamine (GlcNAc) transferase): confidence 0, Array | confidence 3, BodyMap | confidence 1, MIT
- Ola1: confidence 0, Array | confidence 2, BodyMap | confidence 1, MIT
- Opa1: confidence 0, Array | confidence 2, BodyMap | confidence 1, MIT
- P2rx4 (purinergic receptor P2X 4): confidence 0, Array | confidence 2, BodyMap | confidence 1, MIT
- Pacsin2: confidence 0, Array | confidence 2, BodyMap | confidence 1, MIT
- Pak1: confidence 0, Array | confidence 2, BodyMap | confidence 1, MIT
- Palm2akap2: confidence 0, Array | confidence 2, BodyMap | confidence 1, MIT
- Pank2: confidence 0, Array | confidence 2, BodyMap | confidence 1, MIT
- Patj: confidence 0, Array | confidence 2, BodyMap | confidence 1, MIT
- Paxx: confidence 1, Array; MIT
- Pcdha4: confidence 0, MIT; BodyMap
- Pdpk1: confidence 0, Array | confidence 2, BodyMap | confidence 1, MIT
- Pfkl: confidence 0, Array | confidence 2, BodyMap | confidence 1, MIT
- Phf3: confidence 0, Array | confidence 2, BodyMap | confidence 1, MIT
- Pias2: confidence 0, Array | confidence 2, BodyMap | confidence 1, MIT
- Picalm: confidence 0, Array | confidence 3, BodyMap | confidence 1, MIT
- Pigr: confidence 2, Array | confidence 1, BodyMap | confidence 0, MIT
- Pik3r1: confidence 0, Array | confidence 2, BodyMap | confidence 1, MIT
- Pla2g1b: confidence 1, Array | confidence 3, BodyMap | confidence 0, MIT
- Plau: confidence 0, Array | confidence 2, BodyMap | confidence 1, MIT
- Pnliprp1: confidence 0, Array | confidence 3, BodyMap
- Polr1d: confidence 3, Array | confidence 2, BodyMap | confidence 1, MIT
- Pomp: confidence 2, Array | confidence 0, BodyMap
- Ppp1cb: confidence 3, Array | confidence 2, BodyMap | confidence 1, MIT
- Ppp1r2: confidence 0, Array | confidence 2, BodyMap | confidence 1, MIT
- Ppp3r1: confidence 0, Array | confidence 2, BodyMap | confidence 1, MIT
- Prelid1: confidence 2, MIT
- Prf1 (perforin 1): confidence 0, Array | confidence 2, BodyMap | confidence 1, MIT
- Prkcb: confidence 2, Array | confidence 3, BodyMap | confidence 1, MIT
- Prkd3: confidence 0, Array | confidence 2, BodyMap | confidence 1, MIT
- Prss3: confidence 1, Array | confidence 3, BodyMap
- Psip1 (PC4 and SRSF1 interacting protein 1): confidence 0, Array | confidence 2, BodyMap | confidence 1, MIT
- Psmb5: confidence 3, Array | confidence 2, BodyMap | confidence 1, MIT
- Psme1: confidence 3, Array | confidence 1, BodyMap | confidence 2, MIT
- Ptpn11: confidence 0, Array | confidence 2, BodyMap | confidence 1, MIT
- Ptpn18: confidence 0, Array | confidence 2, BodyMap | confidence 1, MIT
- Ptprj: confidence 0, Array | confidence 2, BodyMap | confidence 1, MIT
- Rab8b: confidence 0, Array | confidence 2, BodyMap | confidence 1, MIT
- Rabgap1l: confidence 0, Array | confidence 2, BodyMap | confidence 1, MIT
- Ranbp3 (RAN binding protein 3): confidence 0, Array | confidence 2, BodyMap | confidence 1, MIT
- Rasgrp1 (RAS guanyl releasing protein 1): confidence 0, Array | confidence 2, BodyMap | confidence 1, MIT
- Reg1a: confidence 0, Array | confidence 2, BodyMap
- Rhag (Rh-associated glycoprotein): confidence 0, Array | confidence 2, BodyMap | confidence 1, MIT
- Rhoa: confidence 1, Array | confidence 3, BodyMap | confidence 2, MIT
- Rnf4: confidence 0, Array | confidence 2, BodyMap | confidence 1, MIT
- Rock1: confidence 0, Array | confidence 2, BodyMap | confidence 1, MIT
- Rock2: confidence 0, Array | confidence 2, BodyMap | confidence 1, MIT
- Rora: confidence 1, BodyMap | confidence 0, MIT; BodyMap
- Rpl10a: confidence 3, Array | confidence 2, MIT
- Rpl23a: confidence 3, Array | confidence 2, MIT
- Rpl30: confidence 1, Array | confidence 3, BodyMap | confidence 2, MIT
- Rpl36: confidence 3, Array; MIT | confidence 2, BodyMap
- Rpl6-ps1 (ribosomal protein L6, pseudogene 1): confidence 3, Array | confidence 2, BodyMap | confidence 1, MIT
- Rplp2: confidence 3, Array | confidence 0, MIT
- Rps27a: confidence 3, BodyMap | confidence 2, MIT | confidence 1, MIT
- Rps4x: confidence 3, Array | confidence 0, BodyMap | confidence 1, MIT
- Rps6: confidence 3, Array | confidence 2, BodyMap
- Rsad2: confidence 3, Array | confidence 2, BodyMap | confidence 1, MIT
- Safb: confidence 0, Array | confidence 2, BodyMap | confidence 1, MIT
- Scarb2: confidence 0, Array | confidence 2, BodyMap | confidence 1, MIT
- Sdc3: confidence 0, Array | confidence 2, BodyMap | confidence 1, MIT
- Serpini2 (serpin family I member 2): confidence 0, Array | confidence 2, BodyMap
- Sh3gl1: confidence 0, Array | confidence 2, BodyMap | confidence 1, MIT
- Slc25a20: confidence 0, Array | confidence 2, BodyMap | confidence 1, MIT
- Slc40a1: confidence 2, BodyMap; MIT | confidence 1, MIT
- Slc6a6: confidence 0, Array | confidence 2, BodyMap | confidence 1, MIT
- Slk: confidence 0, Array | confidence 2, BodyMap | confidence 1, MIT
- Smarcd2: confidence 0, Array | confidence 2, BodyMap | confidence 1, MIT
- Snap29: confidence 0, Array | confidence 2, BodyMap | confidence 1, MIT
- Spop (speckle type BTB/POZ protein): confidence 0, Array | confidence 2, BodyMap | confidence 1, MIT
- Sqstm1 (sequestosome 1): confidence 1, Array | confidence 3, BodyMap | confidence 2, MIT
- Srpk2: confidence 0, Array | confidence 2, BodyMap | confidence 1, MIT
- Stk10: confidence 0, Array | confidence 2, BodyMap | confidence 1, MIT
- Stx7: confidence 0, Array; BodyMap | confidence 2, BodyMap | confidence 1, MIT
- Tardbp: confidence 0, Array | confidence 2, BodyMap | confidence 1, MIT
- Tgfbr2: confidence 0, Array | confidence 2, BodyMap | confidence 1, MIT
- Tgoln2: confidence 0, Array | confidence 2, BodyMap | confidence 1, MIT
- Thbd (thrombomodulin): confidence 0, Array | confidence 2, BodyMap | confidence 1, MIT
- Tln1: confidence 1, Array | confidence 3, BodyMap | confidence 2, MIT
- Tlr4: confidence 0, Array | confidence 2, BodyMap | confidence 1, MIT
- Tmsb4x: confidence 3, Array; MIT | confidence 4, BodyMap
- Tnfrsf1b: confidence 0, Array | confidence 2, BodyMap | confidence 1, MIT
- Tns1: confidence 0, Array | confidence 2, BodyMap | confidence 1, MIT
- Tomm20: confidence 3, Array | confidence 2, BodyMap | confidence 1, MIT
- Tpm4: confidence 1, Array | confidence 3, BodyMap | confidence 2, MIT
- Trappc3: confidence 0, Array | confidence 2, BodyMap | confidence 1, MIT
- Ube2e3: confidence 0, Array | confidence 2, BodyMap | confidence 1, MIT
- Ube2q2 (ubiquitin conjugating enzyme E2 Q2): confidence 0, Array | confidence 2, BodyMap | confidence 1, MIT
- Ubtf: confidence 0, Array | confidence 2, BodyMap | confidence 1, MIT
- Uqcrfs1: confidence 3, Array | confidence 2, BodyMap | confidence 1, MIT
- Urgcp: confidence 0, Array | confidence 2, BodyMap | confidence 1, MIT
- Usp19 (ubiquitin specific peptidase 19): confidence 0, Array | confidence 2, BodyMap | confidence 1, MIT
- Vav2: confidence 0, Array | confidence 2, BodyMap | confidence 1, MIT
- Vdac1: confidence 0, Array | confidence 2, BodyMap | confidence 1, MIT
- Vps26a (VPS26 retromer complex component A): confidence 0, Array | confidence 2, BodyMap | confidence 1, MIT
- Vps39 (VPS39 subunit of HOPS complex): confidence 0, Array | confidence 2, BodyMap | confidence 1, MIT
- Ybx1-ps3: confidence 2, Array | confidence 0, BodyMap | confidence 1, MIT
- Ykt6: confidence 0, Array | confidence 2, BodyMap | confidence 1, MIT
- Ythdf3: confidence 0, Array | confidence 2, BodyMap | confidence 1, MIT
- Zdhhc5: confidence 0, Array | confidence 2, BodyMap | confidence 1, MIT
- Zfp772: confidence 1, BodyMap; MIT | confidence 0, BodyMap; MIT
- Zfp958: confidence 1, BodyMap; MIT | confidence 0, MIT

Genes annotated directly: confidence 1, BodyMap (216):
Coa8, M0RAB1_RAT, Cd209a, Kctd4, RGD1565478, Ankrd61, Mepce, D4A422_RAT, Pp2d1, Polr2h, Nfe2l3, Gdf3, Aqp12a, Wee2, Slc2a3, Entpd1, ENSRNOP00000066610, M0RD73_RAT, LOC499843, LOC500035, Ubald1, Mab21l2, D4A883_RAT, H2aj, Vma21,
Tmem79, LOC499219, rCG_62717, Znf750, AY172581.6, Gsta2, LOC100363112, LOC685391, ENSRNOP00000064495, Ogn, Pex12, Vom2r52l1, 1700123L14Rik, Best1, Spmip1, Gc, Tmed6, D3ZS15_RAT, Zfp260, P2rx5, Gsdma, Gcnt7, AY172581.13, Ssx1, Nme5,
Lhfpl5, Sftpc, Kcnj13, LOC500948, Clcnkb, Brd2, Fam32al1, Wfdc11, Adgb, ENSRNOP00000053070, LOC685406, Lrrc4, Trappc2b, Gpr152, Glyat, Phf8l, AY172581.4, D3ZHE6_RAT, Gatd1, Omg, Rn50_1_1362.2, Try4, Redic1, H2ac1, D4A242_RAT,
Amtn, Phykpl, LOC108351137, Ghrl, Fxyd4, F7F730_RAT, LOC499573, Serpind1, Asb16, Lrrc18, Cabyr, M0RDJ9_RAT, Zfp280b, Zfp709l1, AY172581.1, Hsf3, Gltpd2, AY172581.12, Rsl1d1, Hnrnpab, Il24, Ckm, Spink3, D3ZL40_RAT, AY172581.16,
LOC317588, Smim18, Cimip2a, F1LVP1_RAT, LOC499565, Smim13, Or6n1, LOC498759, Spata9, Gng3, Elovl6, Zfp791, Tcim, M0RCB1_RAT, Ankrd63, Masp2, Commd5, Wdr38, Tshb, Aadacl4fm2, Ifnk, Cd209e, Rps27a-ps28, Nap1l5, M0R606_RAT,
Lrrc2, Tprkb-2, Qrfprl, Setl2, C4h12orf60, Spink1, Lctl, Nnat, Nfs1, Q7TP85_RAT, Cfap276, Syce2, M0R4I5_RAT, F1LZY4_RAT, Enam, Rn50_X_1141.3, E9PSU5_RAT, Ifitm5, Myadml2, Amy1, LOC498414, LOC500350, D4A5L9_RAT, Msmp, Ube2d2b,
Ptger1, Dppa3, Dcp2, Adipoq, Ccdc39, F1LY66_RAT, Fam151a, F1M034_RAT, Slc10a1, Fbxl22, M0RAJ0_RAT, Triap1, Dkk4, Dnajb7, F1LXA1_RAT, Tmem91, LOC498231, Gcm2, Chic1, Chchd4l1, Or6k6, Tpd52l3, Slc26a1, Ins1, D3ZGW6_RAT,
Hmgb2-2, LOC502176, LOC100910497, LOC500877, Gpr22, M0R581_RAT, Zfp418, F7F9J5_RAT, Lrrtm2, Vps37c, Q6QI52_RAT, B3galt2, Ankrd53, LOC103695172, Acsm5, Cldn20, Pigm, Agbl4-2, Slc16a4, Vsig4, Natd1, Q7TPL0_RAT, C13h1orf105, Bmp10, LOC100361645,
Htr2b, LOC100912030, F7FKF2_RAT, Klkb1, LOC102548541, M0R9Y9_RAT, Zfp566, F7EUP0_RAT, Rpl26-ps13, Ceacam9, Kcnrg, Tspan4, Cd99l4, M0R3M2_RAT, F1LU15_RAT, Krt222

Genes annotated directly: confidence 3, BodyMap (19):
- Aadacl2fm3 (AADACL2 family member 3)
- AY172581.10
- AY172581.18
- AY172581.19
- AY172581.2
- AY172581.22
- AY172581.7
- Gp2 (glycoprotein 2)
- Igh-6 (immunoglobulin heavy chain 6)
- Ighm
- LOC100911498
- LOC102550396
- LOC103690821-5
- LOC499823
- Pnliprp2 (pancreatic lipase related protein 2)
- Rn5s (5S RNA)
- Rpl38 (ribosomal protein L38)
- Rps20-ps12 (ribosomal protein S20, pseudogene 12)
- Zg16 (zymogen granule protein 16)

Genes annotated directly: confidence 2, BodyMap (35):
AY172581.11, AY172581.14, AY172581.15, AY172581.17, AY172581.20, AY172581.21, AY172581.23, AY172581.3, AY172581.5, AY172581.8, Bpnt2, Ccdc152, Ctnna3, D4A7L5_RAT, F1MA00_RAT, F7FDC8_RAT, Fndc9, Grcc10, H2bc1, Hmgn1, Insyn2b, LOC103694506, LOC499136, M0R595_RAT, M0R927_RAT,
M0RAE2_RAT, M0RAW8_RAT, Mk1, Prss2, Prss3bl1, Q6QI84_RAT, Q6TXI4_RAT, Rn50_X_0746.3, Rpl35a, Tff2

Genes annotated directly: confidence 0, MIT (702):
Slc2a13, Mptx1, Glt8d2, Hsf2bp, Nherf4, Arhgap44, Ninj2, Zcchc12, Nxpe5, Usp27x, Sgcg, Cryga, Ghrhr, A0A0G2JZE1_RAT, Rnft2, Tex22, Gpr25, M0RCY2_RAT, B3gnt6, Amn, Inha, Cytl1, Gnat3, M0R8D8_RAT, Hspb7,
Hoxc4, D4A771_RAT, Draxin, Pard6a, Tspan10, Pdzk1ip1, Dscaml1, Trpc3, Spp1, Prdm16, Wnt6, Rps29-ps15, D4AEJ0_RAT, Qrfpr, Nhs, Scml2, Rps28-ps3, D3ZZK1_RAT, Msi1, Ankrd29-2, Fbxo17, F1LUD1_RAT, Gsto2, Nkain4, Hamp,
Rgs20, Vash2, D3ZTK5_RAT, Klc3, Trarg1, Snap91, Fam89a, Mlf1, Lurap1, Col6a4, Rpl3l, F1M923_RAT, Defa3, Myh7b, M0R6Y2_RAT, Scn11a, Sox8, Gprc5a, Mpl, Hpdl, Aldh1b1, Ap1m2, Kcnab3, Pcdhb11, Lingo4,
Rnf227, Prnd, C17h6orf52, Kcnd1, D3ZN87_RAT, D3Z908_RAT, Cfap184, Unc5cl, Rgs9, Tmem198, M0R601_RAT, F1M3E9_RAT, Ntrk3, F1M3Y3_RAT, F1M764_RAT, Spmap2l, Lrrc17, M0R5K9_RAT, Guca2a, Casq2, ENSRNOP00000066059, Lrrc3, Krt76, Trpc6, Camsap3,
Ndufb11b, Kcnj12, Ewsr1, Ppp1r13l, Ndufv3-ps1, Armc2, Nat8f5, Il1rl2, F1M937_RAT, Rapgefl1, Tac4, Twist1, Fam229b, Calhm5, Alk, Zfp286a, Sgca, Cpne5, Foxr1, Zfp13, Insyn1, D3ZAK6_RAT, Edil3, Ccn6, Ostn,
Ephx3, Slc52a3, Gipr, Fst, Sec31b, Ank2, LOC120099854, D3ZB50_RAT, Prss29, Ltb4r, Mpp3, M0RDI3_RAT, Bdkrb2, Pde6g, Mfsd14a, D4A4D8_RAT, Rn50_7_1164.1, Atp6v1e2, Cmtm5, Tmem116, Ankdd1a, Cldn10, M0R6J8_RAT, Slc12a5, Efna2,
Actl7b, Kash5, Ece2, Lrrc56, Cyp46a1, Lrrc3b, LOC103690289, Sapcd1, Pax8, Tmem45a, Cysrt1, M0R9R6_RAT, Cfap144, Uts2b, Vangl2, Moxd1, Rorc, Nhsl3, Ly6g6c, Necab2, Casz1, Ctxn1, Celsr2, Pou2af2, Rgs13,
Ccr4, Lsm6l1, Abca17, Ebf4, Sypl2, Padi3, Ptcra, Q6TXE7_RAT, D3ZEI0_RAT, Tmem132c, Arsi, Gsg1, C2h3orf80, Trpv1, Pabpc4-ps1, Fam221a, Qrich2, Pcdhb9, Rnf152, F1M825_RAT, Espn, Ddx21-ps1, Megf10, D3ZJY5_RAT, Ptprr,
Ldhc, C6h14orf180, Pdzph1, Chst8, Slc30a3, Faim, Fgf10, Jph2, D3ZZH9_RAT, Sectm1b, Mfsd4b3, Lypd6, Xpnpep2, Hist2h2aa2, Gpat2, Pcdhb13, Duoxa2, Cdh15, Colgalt2, Serinc2, F1LTW8_RAT, Stk32b, Mfsd2a, Ctnnd2, Tma7b,
Dnah17, Tm6sf2, D3ZDM8_RAT, Mafa, Ptgis, D4AEJ1_RAT, Ggt6, Wdr77, Scnn1a, Rn50_X_0713.4, M0RAW2_RAT, Bricd5, Lrguk, Ints1, Slc35d3, M0R8I2_RAT, Cyp4f39, Ltb, Lmntd2, B3gnt3, Lrrc4b, Tmem121, Nrg2, Wdr31, Prtn3,
Cbr1l2, Prss36, Ear1, M0R5J4_RAT, Skor1, Sucnr1, M0R6L9_RAT, Rnase9, Gap43, Enho, Kcnt1, Nes, F1M990_RAT, Zfp57, Hic1, Pcdhb12, Ccdc158, Samd12, Snai3, Madcam1, Dsg2, Snai2, Cldn11, Hes7, Rag2,
Celf5, Wnt11, Wnk4, Lingo1, Col5a3, Fam161b, Zfp575, Tmprss9, Rpl10al3, Fam107a, Hdac1l, Lpal2, D4A3L8_RAT, Gja3, Rpl9-ps31, Mfap5, M0R5S4_RAT, D4AEA8_RAT, Bpifb4, Tmem40, Spink8, Rnase2, Sema6c, Tmco3-2, Il17d,
F1LXY6_RAT, Alpk3, Slc36a3, Snorc, Gipc3, Tmem102, Foxd2, Megf6, Ttc12, F1M706_RAT, Rpp25, Cap2, Slc7a4, Grin2d, Mapk15, Rfx2, Prrt2, Myh14, Steap1, LOC100364509, St6galnac5, M0RAJ8_RAT, Sox10, Psd2, C8h3orf18,
Syt7, Nectin4, Matcap1, M0R660_RAT, Shisa4, Tex101, Qpct, Auts2, Srxn1, Olfm4, Igf2bp3, Trav12-3, Ascl2, Ccdc146, M0R7G7_RAT, Frmpd1, D4A6W6_RAT, Fcrlb, Retn, Tmem167b-ps1, Tafa5, Chrna10, Gtf2ird1, Pde4c-2, Slc9a5,
Rtn4rl2, Rn50_X_0711.1, Cimip3, Runx1t1, Pomc, Crygs, Pcdhb22, Gprc5d, Mlph, Ndufa3-ps3, Phlda2, Dusp8, A2ml1, F1LWW1_RAT, Pgf, Lpar2, Hsp90aa1-ps17, Stac3, Btn1a1, Myrip, Ncam2, Plac8l1, Ppm1j, Rn50_7_1163.2, Cldn9,
Ciroz, Garem2, Foxf1, Ajap1, Rn50_X_0713.5, Ajm1, Hoxb5, Ggn, Stc1, F1LYI5_RAT, Amph, Cobl, Rps8l1, C9h2orf72, Slc16a2, Ssc5d, Stk32c, Fam161a, Chac1, Tmem61, Mdfi, Fbxl7, C5h6orf163, Yif1b, M0R566_RAT,
Kiaa1755, Brinp2, Optc, Gdf5, Iqcf1, Scara3, Sncaip, Grid2ip, Gpr37l1, Bcl2l15, Odad4, Gjc2, C5h9orf43, Msx1, Izumo1r, Anlnl1, D4AD70_RAT, Fcar, Efna5, Pole3-ps3, Hmgn5b, Rbm20, M0R9K2_RAT, Galnt3, Rnf151,
Fbll1, Dusp29, Anks4b, Rgma, Hcn2, Meiob, Tle6, Nmur1, Psrc1, Rell2, Hhipl1, Mst1r, Pcdhb5, D3ZHU9_RAT, Ftl1l2, Ly6g6d, Garin3, Fjx1, Fez1, Plk5, Ms4a3, Disp2, D3ZGS7_RAT, Scn5a, Lynx1,
Nnmt, Mslnl, Fam131c, Abca4, Tacr1, Ly6i, Cdkl2, Hmgcll1, Fam24b, Reep1, Aicda, Lgals7, Mrpl1, Syndig1, Hsd17b14, Clmn, Fgf21, F1LXU1_RAT, Minpp1-ps1, Rplp2l3, Pkp1, Rnase17, Arhgef28, Fbxl21, Ly6g5b,
Btnl2, Cfap161, Ascl4, Ccdc116, Ly6g6e, Zfp853, Clstn3, Ttbk1, Dnmt3l, Kcnk12, Tmem235, Rrad, Msantd5, Wasf3, Skida1, Hey1, Insl6, Degs2, Cnpy1, Krt75, Dppa4, Stra6, Lpar3, Or2l13, Calml3,
Slc4a10, 4930596D02Rikl2, Tmem130, Gli2, Ndufb4l4, E9PU78_RAT, Bglap, Slc2a10, Prr18, Alpg, Guca1b, Prdm9, Chct1, F1M8Z3_RAT, Nxph4, Rnase11, Fam229a, Cetn4, Samd14, D4A6B9_RAT, Slc25a48, Shbg, Sack1g, Calb2, Angpt4,
D3ZU87_RAT, Gbx2, Pex5, D4A4G9_RAT, Plppr3, ENSRNOP00000067116, Mab21l3, Sbspon, Kcnn1, Tmprss12, Elf5, Tekt2, Rapsn, Crabp1, Ikzf4, Odad1, Slc49a3, Lrrc46, Rbm46, Nanos1, Sez6, Ptchd3, rCG_38400, Tmem132e, Fetub,
Saxo4, Eda, Chp2, Drd4, Kif9, Nt5c1a, A4galt, Atp8b3, Pde9a, Nxpe2, Serpinb2, Scd4, D4ADM5_RAT, Gipc2, Ccl22, Smtnl2, M0R4E3_RAT, Cfap77, Trem2, Klhl30, Magi2, Ccn5, Kirrel2, Tpbgl, Pcbp3,
Robo4, Sult2b1, Kcp, D3ZQW7_RAT, Fbxo40, Syce1, Heyl, Rimklb, RT1-DMa, Chchd4-ps1, Moap1, Plppr2, Prdm6, Tigd3, Snu13-ps5, Minar2, Defb29, Bbof1, Rab44, Cacng4, D3ZAS1_RAT, LOC103690821-3, Nat8l, Stac2, Pimreg,
Rnf180, Tubg2, ENSRNOP00000070960, Lif, Ccr8, Tmem158, LOC100909630, Shox2, Rpl27al3, Sec14l5, Hs3st6, Dkk2, Nicol1, Sema5b, Crmp1, Plppr5, Fgf13, Rtn4r, Fosb, Mall, LOC100911902, Ces2, Septin3, Nap1l3, Timm8a2,
Galnt14, Klf5, Rnase12, Snrpd2l, M0R7M5_RAT, D3ZT78_RAT, Cbln1, Iqub, Trpm5, M0RE15_RAT, Npw, Dnaaf8, M0R8M8_RAT, Usp2, Bex2, Pcdhb7, Bhlhe22, Gask1a, D3ZM33_RAT, Rai2, Shisa2, Gucy2c, Slc38a8, Prr16, Pcdhb3,
Chsy3, Sh3rf3, Fbxl16, Nphp4, Cdh24, Greb1, F1LYM5_RAT, Mrgprx3, Shisa8, Diablol1, M0R921_RAT, Atn1, Fam114a1l1, Prr36, Duoxa1, Zglp1, D4A0S2_RAT, Abcc6, Patl2, Spsb2, Ptprv, Twist2, Trim72, Foxe1, Atp6v1g2,
Klhl32, ENSRNOP00000043270, Syce3, Drc4, Cldn4, C20h10orf105, B3gnt8, Gdf6, Gas2l3, Gpr84, Rab15, Tox2, Gckr, M0R8M1_RAT, Cspg4b, Amh, Gpr27, Msh5, Eya1, Hapln3, Trpv4, Zfp37-ps1, D4AE10_RAT, Tox3, 2610318N02Rikl,
Cpt1c, Btbd16

Genes annotated directly: confidence 0, BodyMap; MIT (1369):
1700092M07Rik, 2700097O09Rikl, 9330159F19Rikl, A0A096MKG0_RAT, A0A0H2UHT7_RAT, A0A1W2Q6M9_RAT, Aatk, Abca8, Abcb11, Abcb9, Abcd2, Abcg2, Abcg4, Abhd15, Abhd3, Ablim2, Ablim3, Abo, Abtb3, Acacb, Acp4, Acr, Acsbg1, Actl10, Actn2,
Actn3, Actr3b, Acyp2, Adam11, Adam12, Adam33, Adamts12, Adamts15, Adamts17, Adamts3, Adamts6, Adamts7, Adamts8, Adamts9, Adamtsl3, Adgra3, Adgrg3, Adh1c, Adora2b, Adra1d, Adrb1, Adtrp, Agbl2, Agbl3, Agmat,
Agr2, Agrp, Ahnak2, Aifm3, Ajuba, Ak4, Akap19, Akap5, Akr1c12, Aldh5a1, Alkal2, Alox5, Alpk2, Amigo2, Amot, Angptl6, Ankmy1, Ankrd1, Ankrd23, Ankrd37, Anks6, Anln, Ano9, Aoc1, Ap3b2,
Apba1, Apba2, Apc2, Aph1b, Aplnr, Aplp1, Apoa1, Apobec2, Apoc1, Apol9a, Apold1, Ar, Arhgap20, Arhgap33, Arhgap42, Arhgap8, Arhgef26, Arhgef37, Armc3, Armcx4, Armcx6, Asah2, Asb5, Aspn, Asrgl1,
Atf3, Atl1, Atp6ap1l, Atp6v1c2, Atp6v1g3, Atp7b, Aunip, Avil, B4galt2, B4galt4, Bag2, Bahcc1, Baiap2l2, Bbs1, Bend3, Bend7, Bex1, Bfsp1, Bfsp2, Bik, Bmx, Bphl, Bpi, Bpifa6, Brme1,
Brsk1, Btbd3, Btnl9, C10h16orf90, C10h17orf100, C10h17orf99, C12h12orf76, C13h1orf115, C13h2orf76, C14h7orf57, C19h16orf46, C1h11orf24, C1ql3, C1qtnf12, C3ar1, C3h11orf91, C3h15orf62, C3h9orf50, C8h3orf62, C9h6orf132, Ca13, Ca14, Ca5b, Ca6, Ca8,
Ca9, Cachd1, Cacna2d2, Cacna2d3, Cacnb1, Cadps2, Cage1, Calr3, Camk2a, Camta1, Cand2, Capn12, Card14, Carns1, Caskin1, Casq1, Cass4, Castor2, Catip, Catsper2, Catsperd, Cbarp, Cbln2, Cbs, Ccdc106,
Ccdc138, Ccdc149, Ccdc157, Ccdc159, Ccdc160, Ccdc162, Ccdc163, Ccdc180, Ccdc30, Ccdc33, Ccdc34, Ccdc57, Ccdc74a, Ccer2, Ccl9, Ccm2l, Ccn3, Ccnjl, Ccr10, Ccsap, Cct6b, Cd109, Cd209c, Cd276, Cd300lb,
Cd300lg, Cd34, Cdc45, Cdca5, Cdh23, Cdh6, Cdhr1, Cdhr5, Cdin1, Cdk5r1, Cdkl5, Cebpe, Celsr1, Cemip, Cep112, Cep170b, Cep295nl, Cep72, Cercam, Cfap126, Cfap300, Cfap45, Cfap53, Cfap69, Cfap70,
Cgas, Ch25h, Chaf1b, Chmp4c, Chn1, Chrdl1, Chrna4, Chrnb1, Chrne, Chst7, Cidec, Cilp, Clca2, Cldn1, Clec2d, Clec4b2, Clec5a, Clic3, Clmb, Clspn, Clvs2, Clybl, Cma1, Cmtm8, Cnih2,
Cnih3, Cntn1, Cntrob, Col13a1, Col14a1, Col23a1, Col27a1, Col4a3, Col4a4, Col6a6, Col7a1, Col9a3, Colq, Coro2a, Coro2b, Coro6, Cpeb1, Cpeb3, Cplane1, Cplane2, Cplx2, Cpm, Cracd, Crkl, Crocc,
Crtam, Cryba4, Cryz, Csmd1, Cspg4, Csrnp2, Cst6, Ctf1, Ctif, Ctsml1, Cux2, Cxcl1, Cxxc4, Cyb561, Cym, Cyp11b2, Cyp21a1, Cyp2d1, Cyp2j10, Cyp2j4, Cyp2s1-ps1, Cyp4f18, D3Z8W1_RAT, D3ZAU6_RAT, D3ZDE9_RAT

Term: spleen
A highly vascular ductless organ that is located in the left abdominal region near the stomach or intestine of most vertebrates and is concerned with final destruction of red blood cells, filtration and storage of blood, and production of lymphocytes.
Identifier: BTO:0001281
Parent terms: is a lymphoid tissue; is a viscus; part of immune system
